# gastrointestinal inflammation

Organism: Homo sapiens
Source: Harmonizome dataset HPO Gene-Disease Associations
Set type: phenotype
Association: gene-phenotype associations by mapping disease genes to disease phenotypes
Measurement: association by data aggregation

Genes (21):
- ABCB1 (ATP binding cassette subfamily B member 1)
- CIITA (class II major histocompatibility complex transactivator)
- COG6 (component of oligomeric golgi complex 6)
- FERMT1 (FERM domain containing kindlin 1)
- GPIHBP1 (glycosylphosphatidylinositol anchored high density lipoprotein binding protein 1)
- HPS1 (HPS1 biogenesis of lysosomal organelles complex 3 subunit 1)
- IGHM (immunoglobulin heavy constant mu)
- IL10RA (interleukin 10 receptor subunit alpha)
- IL10RB (interleukin 10 receptor subunit beta)
- IL21 (interleukin 21)
- IRGM (immunity related GTPase M)
- LRBA (LPS responsive beige-like anchor protein)
- MEN1 (menin 1)
- OPLAH (5-oxoprolinase, ATP-hydrolysing)
- PLCG2 (phospholipase C gamma 2)
- RFX5 (regulatory factor X5)
- RFXANK (regulatory factor X associated ankyrin containing protein)
- RFXAP (regulatory factor X associated protein)
- SKIC2 (SKI2 subunit of superkiller complex)
- WAS (WASP actin nucleation promoting factor)
- WIPF1 (WAS/WASL interacting protein family member 1)

Link: http://compbio.charite.de/hpoweb/showterm?id=HP:0004386
